arm
Homo sapiens, Harmonizome dataset TISSUES Text-mining Tissue Protein Expression Evidence Scores

A human upper limb; especially: the part between the shoulder and the wrist. (BRENDA Tissue and Enzyme Source Ontology, BTO_0001435)

Set type: tissue
Association: protein-tissue associations from automated text-mining of biomedical literature
Measurement: association by text-mining

Genes (2164):
ZKSCAN7, ZNF569, ZNF629, ZNF763, ZNF501, ZNF44, BCL6B, ZNF436, GTF3A, PRKN, BBOX1, HTN3, BCL6, MECOM, KLF10, ZFY, WT1, ZNF222, ZNF274, UBE2H, YIPF2, INS, CTCF, YIPF4, ZFX,
YIPF1, EGR1, PTH, ZBTB16, ZNF135, UBE2S, PRDM9, GATA4, BGLAP, TES, RAD18, PLAGL2, UBE2D2, CBL, ZFP36, CHFR, PLAT, LGALS4, KLF1, TSKU, GLI1, ZFP36L1, ZNF10, H3-7, UHRF1,
H3-3B, H3-3A, ZNF2, GLI3, MZF1, SP1, GFI1, ALPP, TRIM15, MDM2, ALPG, ALPL, YY1, TP53, TRIM26, ZEB1, NPLOC4, ZNF41, EGR2, TRIM10, REN, ACE, GATA6, RNF4, UBE2N,
ZNF91, ZIC3, EGR4, KNG1, CDC34, CAMP, TRIM28, ZIC1, PRDM2, MAZ, KLF5, GTF2B, ANAPC11, UBE2K, ZIC2, GATA2, ZNF81, RNF8, GLI2, GATA3, CNBP, ZBTB14, SALL1, TRIM24, ZEB2,
SIAH2, ZFPM2, TRIM25, ZNF318, RNF11, ING2, KLF9, ZFPM1, ZNF331, ZSCAN1, ING3, TMBIM4, NOTCH1, HIVEP3, MYT1, ZC3HAV1, ING1, BNC1, XPA, CUL1, HDAC1, RBX1, ZNF146, HIVEP1, EGR3,
RANBP2, TRPS1, TRIM27, ZFP36L2, ZNF7, ZFAND5, BRCA1, CRP, RPS27, BARD1, ZNF350, CHD3, GATA1, RNF168, ZNF266, RARA, ZNF74, MTF1, KLF4, RGPD3, RNF31, SHOX, ZC3H14, KLF11, RNF41,
ZFP1, UBE2G2, CRIP1, SIAH1, TRIM9, PHF20, IL17C, BRPF1, ZNF24, CFAP20, MLX, AMPD1, SKP1, FEZF1, HIVEP2, KLF6, ZNF202, PHF8, ZNF189, PML, GFI1B, USP7, ZNF423, VWF, PIAS1,
ZFHX3, FEZF2, SMARCA1, AR, TRAF6, EDN1, RNF115, ZFP57, ATRX, TRIM63, ZNF16, ZC3H12A, VDR, CNOT4, TRAF1, RBCK1, RNF19A, PARP1, PEX2, NPPA, ZNF45, ZNF496, BPTF, FSD1, ZNF711,
MBNL1, KAT6A, IKZF1, ZNF212, ZNF133, ZNF3, CBX5, ZFR, ZFHX4, ZNF33A, SLC7A11, NR3C1, GATA5, ZNF708, PLAGL1, RNF144B, SMARCA4, PIAS2, ZRANB2, YIPF7, ESR1, ZXDA, HDAC9, RING1, ATMIN,
PLAG1, KLF13, ZFAT, IGF1, YIF1B, GLIS3, ZNF300, ATM, TAC1, MEAF6, SNAI3, ING4, DNAH8, TRAF3, RLIM, RBBP6, ZNF667, SMARCA2, ZNF804A, ZBTB32, RNF13, ZNF18, OSR2, APTX, JUN,
ING5, MKRN1, ZNF43, RCHY1, SHH, RNF114, ZNF587, UBD, BMI1, SRY, APLF, ZNF521, CALCA, RNF7, EIF2S2, ZBTB20, RPL34, ZNF346, NUP153, RNF6, PEX12, MBNL3, KLHL2, PLG, ZNRF3,
ZNF76, CTCFL, EWSR1, RBAK, ELOB, HOXD13, SF3A2, ZXDC, IKBKG, ZNF19, RASA1, ZNF25, ZNF35, BRD1, ZNF248, VPS36, PJA1, RUNX1T1, TOPORS, ZNF253, SETDB1, EEA1, ZNF143, LYAR, EGLN2,
DLL1, ANK1, LSM11, ZNF302, ZNF30, ZNF182, NEIL1, CST7, ZKSCAN3, CTBP1, GPANK1, XPO1, INSM1, TNF, KDM3B, ZBTB17, MSL2, ZNF34, FAAP100, TRIM21, TAX1BP1, MLLT6, ZNF181, EDNRA, RLF,
ZNF384, ZNF638, ZNF674, ZNF169, PCGF2, SH2D3A, NFX1, ZNF224, CDH1, DPF3, ZNF23, ZNF367, KLHL31, PEG3, TRIM8, ALB, UBE2L3, PHF3, ZMIZ1, ZNRF1, REST, SP7, BCL11A, ZMYM3, RNF10,
AMFR, CTBP2, PHF6, OVOL1, PHF21A, CIZ1, ZBTB35, ZNF407, MRPS7, ZNF140, SH3RF1, CREBBP, TRIM17, ZHX1, ZC3H12C, DEAF1, PLEK, CUL2, KAT7, NOS3, IFITM5, RFFL, IGF2, PRDM1, ZNF165,
ESCO1, KDM1A, PTCH1, TAF3, SALL2, UHRF2, TRIM60, TRAF2, TBP, PEX14, UBE2V2, KAT6B, UBA52, UBA2, ZNF333, ZNF219, KLF3, VEZF1, TIMM22, JAZF1, PATZ1, THAP1, SNAI2, RBM4, HLTF,
ZC3H11A, RNF43, MORC2, ZHX3, BCOR, ZFP82, UBE2E3, KLF2, ZNF263, ZFP90, AIRE, ZNF37A, RREB1, CDKN1A, ZNF195, ZNF397, ZNRF2, PRDM5, PPP1R12C, ZNF175, ZAR1L, SP100, ZRANB1, CBLC, ZNF174,
ZNF20, ZSCAN26, ZBTB7A, ZNF256, ZSCAN16, ZNF184, IRF2BPL, GSTA1, TGFB1, ZFP28, ZIC4, ELOC, ZNF214, CPSF1, SALL4, RUFY1, EBF1, RCOR1, RNF126, MYT1L, DPF2, KLF17, ZNF121, ZNF215, RAG1,
ZNF217, ZNF148, GSTA3, UBE2A, TIMM10, ZBTB7B, REPIN1, GSTA4, ZDHHC3, GSTA2, GLIS2, MTF2, COL1A2, RNF38, DNMT3B, FOS, YY2, ZNF469, ZMAT3, PCGF6, ZBTB5, ZNF106, TRIM55, PIAS4, ZKSCAN8,
ZNF177, CUL3, ZNF431, MYB, CUL5, ANKFY1, UBE2E1, ZNF382, SUPT4H1, HOXD12, RNF20, SRC, ZNF33B, NFXL1, TRIM40, FAAP24, GCG, GLIS1, KLF15, KLF16, IRF3, ARL2BP, ZNF461, NR5A1, UBE2G1,
JADE1, SNAI1, BCL11B, WBP4, HRAS, AEBP2, RNF135, CCR5, ZFP3, ZNF28, CD34, ZNHIT1, RPH3A, RNF139, LAX1, SMAD4, DNMT1, KAT5, FAN1, RC3H2, SIN3A, TRIM61, CDKN2A, ZBTB7C, XIAP,
ZNF207, DBF4, CUL7, SUZ12, HIC1, RAB3A, UBE3A, LMO2, ZNF470, TRIM36, ZNF117, ZNF593, ZNF599, ZNF426, KIAA1958, ZNF57, ZKSCAN2, ZNF821, EMC2, ZFAND1, PCGF3, SMIM7, ZSCAN20, ZNF714, ZNF282,
TNFRSF1B, ZNF630, ZNF223, ZNF141, SERPINE1, CISD1, BIRC2, TAF15, TRIM31, MBNL2, H2AC11, CD4, PHF14, POLH, UBE2M, ZNF277, H4C16, KDM2A, RAG2, RNF112, RNF40, TUT7, UIMC1, ZC3H12D, ZNF429,
ZNF138, ZNF134, SPACA5B, RFPL3S, RFPL3, RFPL2, CHAMP1, PRXL2C, MTMR3, SCRT2, IL6, KAT2B, RUNX1, C11ORF48, ZC3H12B, MATR3, ZIC5, LNX1, WIZ, ZNF236, DMRT1, LMNA, MCM10, RNF14, ZNF22,
H2BC26, H2BC18, H2BC9, REL, TUT4, TRIM69, H2BC5, ZNF320, PHF13, USP5, RFPL4A, TMEM154, UBE2D4, SMARCA5, RIMS1, H2BC1, H4C3, H4C2, H4C1, H4C6, H4C5, H4C4, H4C12, H4C11, H4C9,
H4C8, H4C15, H4C14, CXXC5, H4C13, TRAFD1, RNF141, ZNRF4, BAZ1B, UBE2I, CDC16, BMP4, ZNF706, ZNF180, H2AC14, H2AC7, H2AC12, HDGFL1, H2AJ, SRF, SHPRH, RPL37A, ZFP2, DIDO1, ZNF695,
TRIM39-RPP21, ZNF232, MACROH2A2, TRAF7, H2AC17, ZNF652, FN1, H2AB1, H2AB2, H2AZ2, H2BC7, H2BC4, MYNN, HOXD9, DAXX, RUNX2, ZNF200, CWC15, GZF1, APOBEC3G, GGH, PCNA, SALL3, MSL3, H2AC8,
H2AC4, ZBTB1, ARMC7, SCAND1, FAM53C, UBE2T, PRMT3, ZFHX2, ZNF26, ZBTB33, ZNF235, PRPSAP2, PIKFYVE, ZFP91, BMP2, PRC1, IRF2BP1, SHBG, RSF1, ZNF703, SMNDC1, RC3H1, FOXP2, HSPA4, TRAF5,
MACROH2A1, PHF11, RBBP4, ZFP42, MPEG1, E4F1, DNLZ, C4orf17, ZSCAN12, CBFA2T3, CCNA2, KLF7, RNF32, VPS41, NF1, MARCHF11, FHL2, ZNF425, ZNF780B, ZNF460, ZNF32, PCGF1, RNF121, ZNF48, ZNF525,
BNC2, HBA2, NCOA2, CHD4, EGLN3, PIAS3, ZSCAN10, TCF12, FANCA, ZNF750, MYOD1, SF3A1, PEX10, DPH2, SUFU, LIM2, ZBTB38, HOXA9, TIMM9, NEDD4, DDX19B, TNFAIP3, UBR7, ARHGAP1, ZNF239,
ZNF233, TAL1, CUL4B, FMN1, TSG101, CSTF1, MTA1, HBG2, METAP1, PDHX, POGZ, KMT2A, EGFR, ZNF639, F8, ZNF85, LRRC15, MEN1, SUMO1, ZFP64, ARF1, CLPP, DPH3, ZNF761, ZBTB34,
ZNF468, RRM1, AKT1, UBE2E2, KLF12, TANK, RNF180, MCM2, LUC7L2, HDAC2, MUL1, ZNF415, OR13G1, RNF103, ID1, ZNF75CP, USP16, SMAD3, CYTH1, ZBTB6, NKAPL, ZCCHC12, CHN1, MCM7, TNFRSF1A,
ZBTB10, CTNND1, F2, POLR2I, SPARC, CDC42, VAV1, OSR1, RIPK1, RNF17, KCNJ11, HOXB2, MSX2, ZNF80, USP13, RPL11, ZNF334, NANOS1, ST18, TMEM129, OCEL1, RNF212, KRABD4, SELE, H2AC20,
SNAPC1, HNRNPU, UBOX5, H2AC18, H2AC19, SST, AGFG1, PSMD4, ERH, ZNF75A, ZYX, PRB3, CNTD1, TBX5, ZNF208, KDM5C, FANCD2, CMC1, MGAM, DCAF1, LEP, CASP3, PRDM15, FAM170A, XAF1,
ADAMTS16, BSN, LIG3, ZMYM2, ZNF271P, ARID2, VEGFA, VPS28, ZFP69, ZBTB4, ZNF257, ZSCAN4, RPL35, SUPT5H, HIC2, ZXDB, PHF5A, DCLRE1A, SKAP2, SLK, DNMT3L, CPEB2, ZNF664, EDC4, F7,
RNF113A, PRDM16, ENY2, ZFAND2A, MID1, ZNF438, JADE3, ZNF84, ZNF649, RNF133, POMC, GTSF1, MNX1, ZNF12, ZNF627, SAE1, KDM5A, DGKG, ZNF160, TRIM33, RAP1GAP, ALDH18A1, GSE1, TOP1, PIN1,
PRMT5, ZNF580, MGP, PFKM, MMP23B, ZMYM4, NCOR1, ZNF317, BMP2K, ZNF394, ZSWIM1, THRA, SUMO2, UNKL, ARFGAP2, TRADD, CEP43, ATP6AP1, KLF8, PRDM4, PEX1, RIMS2, VPS18, UTP23, LIN28B,
ZNF296, PCLO, ZNF606, ZNF467, ZCCHC24, ZNF418, RNF151, ZNF449, DCP1A, L3MBTL2, MT1E, RIGI, KMT2E, OVOL2, RNF125, RASA3, FNBP1L, POLR2H, PRSS21, E2F6, SCRT1, TCERG1, RNASEH2A, PAX2, ZC3H18,
LIF, CCND1, U2AF2, MB, TRIM67, SCAND2P, RNF122, ZFC3H1, RNF169, RANBP1, SUV39H1, UTS2, RASAL1, KLHL15, RAPSN, USP44, L3MBTL4, HNF4A, TRMT2A, ZFAND6, TRIM66, ZPR1, CD59, ZFPL1, CAPN7,
IKZF2, USP3, BAX, ANKMY2, SOWAHA, RPS19, ZNF335, ZNF433, MEX3C, ILF2, HGS, SOX2, FBXO11, CLPX, MPZ, CDK7, TRIM2, BTBD8, ZNF827, ZNF641, NAB2, ZFP30, PPBP, NEIL2, RGS17,
VCP, MTA2, KIF26B, ZNF383, FUS, ZNF213, PHF2, MMP10, ZNF136, RPA1, RFC5, DNMT3A, HDAC6, SETD2, TRIM49, CCNH, ATXN7L3, SUMO3, ZNF157, TBX3, RXRA, WRNIP1, RGL2, FLNC, PCNT,
TRAPPC9, RNF130, TEX13A, ZCWPW1, LENG9, NEIL3, SP8, CXXC1, RPL12, RNF186, TRIM62, CREB1, ZDHHC8, MCM8, RET, CCNB1IP1, FKBP8, KDM2B, RBM5, AKAP8, ZNF540, TRIP6, SLC45A3, USP29, LDB1,
RBPJ, RPS27L, CSN1S1, RP2, ZNF107, RBBP8, JADE2, ZC4H2, ZBTB45, ZNF480, PHF1, QRICH1, KDM3A, ZDHHC15, HAND2, ERBB3, ICAM1, RB1, FANCI, IGFBP3, DDX24, RYBP, THAP7, FOXRED2, MTPAP,
DDB1, TRIM7, UBR1, FGFR1, LUC7L3, RABEP1, TRIML1, SYVN1, ZNF254, MARS2, ZFYVE21, SRSF2, GLI4, PDGFB, PMP22, MKRN2, PJA2, NGF, ZNF101, CISD2, SGO1, BIRC3, BBX, MARS1, ZCCHC9,
ZNF112, TAB2, NKX2-5, PHF19, WDR5, ZNF875, PGR, ZNF479, ETS1, AVP, RARB, HDAC3, SIN3B, FHL3, HSP90AA1, CHURC1, ZNF8, RNF2, GLB1, DNPH1, ZHX2, NOX4, UBE2C, LIG4, MARCHF10,
DPH1, BCHE, TRIM32, TRIM47, ARFGAP1, SETD1A, RNF123, YAF2, KLK7, GTF2H1, CPSF3, NOTUM, SP140, PIP4P1, GPR108, CBX3, ASH2L, ZNF592, ZSCAN9, ZBTB18, RIMS3, MSX1, STAMBP, RPL5, DGKA,
PGAM2, ALK, TP53I11, GUSB, MORC4, MEIS1, PRDM13, SMO, ZNF516, RNF166, RPAP2, ZNF653, CBLB, CUL4A, RNF217, ZNF132, NR1D2, BRCA2, ZNF582, BDP1, RNF182, ZSWIM5, GATAD2B, PHKA1, CLCA4,
ZNF517, ZNF250, CHST7, NSD2, FHL1, ASIC1, SOX4, NR0B1, KLK5, ASXL1, TBCA, MCOLN1, ZBTB42, NPY, IPO7, LCK, MYOG, EIF5, CD68, DYRK1A, NOG, SPOP, DGKI, AJUBA, EXT1,
FUT8, GPATCH8, TOE1, NSD3, PHC1, SNRNP70, ZFP37, ZNF205, ZNF552, RPA3, TSHZ3, NCR3, RELA, KPNA1, DNAI4, ZC3H7A, TASOR2, NUCLEOLIN, ZNF597, PHF23, ZNF396, ZC3H10, PGAM1, UNC13B, CYP4V2,
POLR2A, ZNF385B, ZNF446, NDUFS6, NANOG, ADRB2, HEY1, MLLT1, SAP30, SLC35C1, HSF2BP, CBX1, LSM12, NKX2-1, ADAMTS14, BIRC7, TNP2, RBM22, ZBTB21, BPGM, ZNF746, ZNF622, WDR46, ASAP2, FBN2,
UBE2B, ZNF689, CRIPAK, ZSCAN31, TRIM5, APPL1, INTS12, SLC4A4, CLCA2, CDC23, SMURF2, ZNF264, CYP2C9, UBE2J2, MUSK, RNF167, CCNY, MID2, SNAPC2, XRCC1, HNRNPF, IL3, GTF3C1, PRMT2, VCPIP1,
SGPL1, CBLL2, CRK, OGN, USP15, RPL37, LETM2, NDUFS2, LGR4, SYTL3, RNF148, MEX3B, CD3D, PABPN1, OR4C6, RNF32-DT, DZIP1, TRIM44, BIRC5, POU5F1, PCCA, CNPY4, PLK1, KAT14, ZKSCAN4,
NUMB, TMTC1, CDK2, PDGFA, ADAP1, ZBTB3, CDKN1C, LATS2, BAP1, LIMCH1, JMJD1C, RNF39, CXXC4, KDM1B, NOAZFP, HACL2, ZKSCAN5, VIM, LPL, STAT3, RAD52, XRN1, RNF111, DMD, ZAR1,
UBA3, IKZF3, QRSL1, HBA1, HOXD10, MTBP, SLC9A7, BANF1, GATAD1, TBX1, HELZ, ZMYND8, ZNF252P, BIRC6, ZNF234, PPP1CA, FBXW8, CUL9, RND2, DERL1, RPS2, PDZRN4, MMP1, RGPD1, PARG,
PPARG, FGD3, RUBCNL, SERGEF, FRA10AC1, TRIM39, MTUS1, MPIG6B, SCNM1, DIABLO, ZMYND19, THAP11, COP1, CD40, LTBR, PEX13, CASZ1, NXF1, NME1-NME2, MAP4K5, C1QTNF5, CSNK2A1, ZBED4, TRIM3, PEX3,
ASXL2, CENPL, IHH, DISC1, SGSM2, CLEC10A, BCR, LPP, SLC35A1, SERPINC1, SIK3, PHF20L1, SETD7, PEX6, TST, SLC25A17, PPP1R7, ZNF445, PSMB1, FGF8, IARS2, CASR, THAP12, ELOA, CBFA2T2,
MMP7, LRMDA, MBIP, CENPC, TRIM13, TRIM16, KIN, NME2, PHF10, PGAP1, TIGD1, MSTN, NPTX2, PRDM12, CD79A, RNF138, SELP, FBXO32, POLI, SMYD1, SAC3D1, NTPCR, TRIM54, RAI1, LATS1,
COL6A2, WWP1, SMARCE1, SOST, ZCRB1, ZNF14, ZNF251, SRSF3, ZBED3, ITGAM, GSDMD, NMT1, CHAF1A, BAZ2A, ZIM3, ELAVL1, DDIAS, BAIAP3, ZBTB24, TRIM41, RDH11, MYEF2, COL1A1, MYC, ZBTB8A,
RAC2, RFC1, RFC3, RBM4B, KLHL7, ZNF345, SMAD1, DTNBP1, DAB2, ZNF284, LRRC41, TRIM29, PYGM, DYNLL1, CCP110, DICER1, MXD1, SPRY1, POU3F2, HOMEZ, RAD51, RAC3, CLEC3A, TAS2R50, CLCA1,
PITX2, TRPV1, RNF5, FNBP1, ABHD2, DLGAP1, CNTLN, POLD1, RAC1, SRFBP1, HNRNPA1, TMEM185A, ACP7, IKBKB, NFYA, RFC4, PLAU, MCF2, NR2C2, REM1, CRX, U2AF1, METAP2, GTF2IRD2, RBMY1F,
SMURF1, LTF, MAPK8, LSR, TRERF1, CLPS, ZFYVE16, PPP1R11, TYR, VSX1, ARL3, PGK1, SOX9, RBM6, MECP2, LYZ, HNRNPK, RO60, SLC38A4, PRDM10, HOXA13, NHS, ZDBF2, IER2, KCMF1,
HDAC7, PIM1, ZACN, ZFAND3, TTC4, SP6, HINFP, MMP2, TIMM23, TIPARP, MMP3, PCF11, SFN, FGF4, RAB33B, DTX3L, ZNF324, CMAHP, PAX3, NFYB, EP300, SRRT, TIMM8A, RMDN2, ASAP3,
HDAC4, HLA-F, HCG4P11, RGPD5, RGPD6, RNF24, F3, CDC7, NUP98, PIK3C2A, CLEC2B, CDA, WDFY1, NACC1, PYGO1, NKX2-2, SYT15, KIF22, HNMT, VCAM1, RBM14, SPRY2, SPACA5, ZNF536, BMP7,
TRIM4, EIF3B, CPSF4, RCN2, MORC3, GGN, CLINT1, PARN, TRIM11, SUPT16H, EZH2, NEDD8, FOXM1, FGF23, SKP2, DPH5, FOXP1, THRB, DNAJC19, CTBS, BRAP, CRIP2, NCOA1, OR6C3, SMAD2,
CNOT6L, MEGF6, ATP6AP2, LRPAP1, APOC3, GCM1, CFAP90, ELK3, RNF152, ZDHHC13, XRCC4, PCGF5, ZNF451, RAD50, YPEL1, MEF2C, CREBL2, WBP11, GRHL1, NPR1, UPF1, TFAP2A, CYS1, RNASE1, RASSF9,
IL2RG, RAB1A, TRIM37, ZNF197, ISL1, THAP5, CTNNA2, TCF20, WDFY3, EDF1, SPTB, SNCAIP, MMP11, CXCL1, AMD1, STRN3, ITGA2, PHAX, SHARPIN, FEZ1, AHR, GDNF, APOA1, SFMBT1, LHX3,
PDCD2, CCNC, SACS, ZNF830, ZNF304, BBS1, GDF5, PYGO2, HSCB, CT47A9, HMG20A, COL6A3, RAB38, RNF26, MED19, UNC13A, ID3, TCF4, PTGDS, SIK1, GLYATL1, RPL3, SH3RF2, STIM2, YPEL3,
ASXL3, OTUB1, PRPF3, POLD3, IL1B, RNF19B, FGF10, CAND2, ZGLP1, PPP1R10, MDM4, EIF2S3, VPS11, RAB9A, HAND1, ERBB2, LSM4, TTN, IGF1R, FGF1, MAVS, SMUG1, STAM, HIRA, UBA1,
EGOT, DYNLL2, MARK2, EPYC, DUT, ATF2, LORICRIN, PAK1IP1, CD40LG, CCNT1, BCL9, KRAS, PKM, STPG1, KCNV1, PRPF19, FANCC, MYOZ1, PRKD3, FSCN1, PRRC2A, FLG, NANP, GUCY2C, PRL,
SIX3, ZDHHC21, HIPK3, KDM6A, TET2, NPS, KDM5B, MYF5, ZNF71, SYMPK, SH2D3C, ERV3-1, WIPI2, USF1, LEF1, INSR, MYCL, TRIM6-TRIM34, TRIM34, DUSP5, GRAMD4, ARG2, RFPL1, CCNB1, MICAL1,
BTBD1, ARL2, JARID2, EME1, GRB2, WARS1, TWIST1, CARD16, IRF7, KMT2B, ACHE, CIRBP, FBXO17, MED31, ACOT7, HSPA8, EHMT1, SERF1A, SERF1B, SEC61A1, KCNIP1, MAGEB4, BRF1, TGFBR3, AGPAT3,
WRN, H2AX, EDNRB, HHIP, GIT2, MMD, TCF3, HBB, RNF34, PEX11B, COL6A1, CCNK, CDK1, RNF128, TERT, SMAD7, APOB, ARF6, RPS27A, ZMIZ2, CTNNB1, PABPC1, RBMY1J, USP4, BTBD2,
FIZ1, RSPO4, KCTD1, KMT5A, ARHGEF12, TCEA2, LRWD1, SNRPA, PPIE, TERF2IP, HINT1, NUP214, PPAN, PRUNE1, F5, LCE3B, MCM6, CRBN, RBM39, NPPC, TMPRSS11D, TRAIP, ZNF267, RPL36, UBR5,
RNF146, NPPB, TAOK3, DMRTA2, SMAD6, FBXO45, RCC1, STAT5B, ST13, ZP2, DRAP1, NR2E3, RIMS4, DPF1, PXN, CDCA2, SOD1, VHL, PNISR, VASP, MYH6, NOVA2, FOXJ3, HMGN1, KCNK6,
CACNA1C, HMGCR, IL2, FGFR2, ARPP21, MARCHF2, FRG2, LNX2, RNF216, TICAM2, TOP3A, FLNA, CCL2, KRT20, LARGE1, CELF1, KATNA1, KCTD7, WT1-AS, AGO1, FNDC3A, FAM120C, ARFGAP3, CANX, NHLRC1,
CAND1, GYPA, YARS1, KLK3, MEGF9, SNF8, DNAJA1, HEY2, FBLL1, MTM1, FICD, GPR107, FUT2, PER1, FOXE3, SERPINF2, SOD2, KRT1, SSR3, STAU1, C1GALT1C1, VEPH1, NRAS, RFC2, RAD54L2,
NBPF1, TFRC, APOE, RPL31, GSR, PRKD2, CPZ, CACNA1A, CYP26B1, CIDEB, BMPR1A, NECTIN1, FOXRED1, PALS1, SULF1, ATIC, OMG, BMPR1B, GJB6, RFXANK, AP1M2, ERG, RYR1, ALDH1A2, AP2M1,
JMJD6, SGCA, FAT1, DUSP6, PBRM1, FOXO1, PRPSAP1, FMR1, USP39, SFTPC, PAX1, MEFV, AMELY, RWDD3, HUWE1, VSX2, LHX1, FBXW7, HNRNPDL, CDK4, PRPF6, SYTL4, ALG12, ANKRD27, NUP62,
ACTG1, TSC2, GREM2, ENDOG, AMELX, MYLIP, RPS28, TSHB, CELSR3, ERCC3, COPS2, PEX26, AATF, AMH, SEPTIN5, ANKLE2, PHACTR3, SRP14, SIVA1, NXNL1, NANOS3, DTX3, LIG1, FLT3, DLG3,
ODF1, CBX8, PRDM8, NFRKB, DEGS1, CD8B2, DNAJC7, KLHL20, PRG1, IER3, ACTR1A, MPHOSPH9, ZPBP2, NPM1, SNTA1, NSMF, DLG4, CDK9, CRKL, MEX3D, PI3, GRAP2, GAS1, PAX6, BAG1,
BTRC, HNRNPC, MOAP1, ADAMTS2, JDP2, RANGAP1, NFAT5, SAFB, GEMIN7, RHO, NANOS2, MNAT1, ROS1, CEBPD, ANAPC1, SMARCD2, CASP8, GFUS, WEE1, SPSB4, IDH1, OGG1, DNAAF11, RASD1, ALKBH2,
ARHGEF18, PEX5L, ARIH2, TNNC2, PRP4K, FARSA, MAPK15, GRB10, NUTF2, FANCE, CASP7, GZMM, PHRF1, NFYC, TLK1, MAST4, RBM25, ILKAP, MICALL2, ASH1L, EVX2, TIMM17A, MYOCD, FKBP1A, TNC,
NTS, MME, B4GALT7, FAM3C, PDE5A, OR5K1, LRRC4C, FBN1, PKDCC, SS18L1, CNDP1, GSTM1, GET4, VIP, COG2, GP1BA, WNT16, NADSYN1, MS4A2, RELN, TANC1, YME1L1, HIP1, TRPM8, SZRD1,
FUCA1, TEF, ADM, PYGB, CASP10, PYGL, CINP, FRMD6, IL1A, MRGPRX1, AGER, LAMP1, NEK3, ETV3, SBK1, MLANA, UBAP1, KLK6, NUDT2, NCBP1, HPS3, ENO2, TMEM200C, GNAL, TMEM200A,
TSKS, AMPD3, CDAN1, IGFBP1, GCM2, MRPL49, RALA, IVL, TNFSF11, TNFRSF11B, EXT2, ACADVL, PRAMEF20, VPS29, PON1, PCOLCE, PTGS2, KHDRBS3, HFM1, GJB4, PIDD1, ADGRV1, SCARB2, SLC2A1, MPO,
JPT2, RSPO3, ADO, WFS1, TPO, PCYT1A, STING1, GHRL, APEH, OSCAR, DEFB105B, CD36, CA10, ABCB6, IGFALS, APLNR, PRNT, MSTO1, TTC34, FAM131C, SGSM3, DCPS, MEPE, ZNF410, TGFB2,
USP6, ANXA5, HM13, SARS1, AMY2A, MIXL1, RCE1, EDN3, LMBR1, ACSBG1, PGF, HOXA2, FBXW4, ARHGAP9
